Transcription factor: ZNF695 (zinc finger protein 695)
Species: Homo sapiens
Database: ChEA3 tissue library, adipose
Content: genes co-expressed with the factor in samples of this tissue

Co-expressed genes (300):
RP11-162A12.3, BRIP1, KIF18A, KNL1, BRCA2, CHEK1, POLQ, TICRR, SPC24, TEX10, MSH6, SENP3-EIF4A1, ERCC6L, KIF14, CENPE, HELLS, ESCO2, PCDHGA7, CENPK, ARHGAP11A, MAD2L1, DNMT1, CENPF, MTAP, GMPS,
POLR3A, ECT2, POLE2, CCNA2, ASPM, CIP2A, NEK2, FAM24B, DBF4, TTK, CCDC138, SHCBP1, GSTCD, PARPBP, NEIL3, CDCA2, DEPDC1, SKA3, AP004289.1, RIN1, PPAT, NCAPG, POLR1G, RAD51, PRR11,
FAM111B, GINS2, CDC25A, BUB1, CKS2, KIF23, NEK10, PRKDC, KIF11, ORC1, SLC35F2, UBE2S, FANCB, NCS1, DLGAP5, KIF20B, SIPA1L3, NAGS, BLM, ITGA5, SEC14L2, UBE3D, SIGLEC15, HS3ST3A1, RBM12,
MND1, LMNB2, HASPIN, PPP2R3A, NAA15, PRKCA, UGDH, WDHD1, KIF15, AURKA, FBXO5, CKAP2L, KNTC1, ZNF215, CEND1, EMC1, AKR7L, HMGA2, YEATS2, FAM216A, MELK, CENPM, CDCA4, ATAD2, SPATS2,
SACS, CCT7P1, PCLAF, CIT, TRIP13, MEAK7, CEP55, PAICS, PIMREG, IGHVII-44-3, HPDL, PBK, NUF2, FGF5, PHB1P15, BEND6, SF3B3, SEH1L, ZBED4, ESPL1, LRRC59, FLNC, RAD54L, PIF1, UTP20,
ARHGAP22, POFUT3, TUBB3, PUS7L, GTSE1, GPRIN1, EXO1, CLIP2, RAD18, CPT1C, ANLN, HJURP, TRIO, MPP4, KIF18B, RALGPS2, ZNF526, ACTL10, HMMR, IKBIP, GAPDH, EXOSC3, MCM4, UCK2, FJX1,
SYNJ2, SACK1D, KCNV2, AXL, GNPNAT1, CSTPP1, ZNF486, MCM10, MTBP, SAMD15, CLDN11, PCDHGA11, DOCK7, ZNF286A, HEATR1, RAB43P1, PFKP, KIF2C, FAM227B, FOXL1, KDM1A, RBL1, GPSM2, PLEC, GLIS3,
UGGT2, CDC6, EME1, RP1-217P22.2, FSCN1, SSR3, CTD-2568A17.1, KIFC1, TSPAN5, DTL, GINS1, CENPA, UHRF1, EFCAB12, PUM3, NUP35, PKMYT1, EFCAB5, HYCC1, USP46, HDLBP, PCDHGA8, ADORA2B, URB1, CDT1,
RPSAP52, FANCA, PSD3, S1PR2, EXOSC2, CAPRIN1, ARSJ, CKAP5, TEDC2, TFPI, TROAP, HMGA1, COL6A3, SPDL1, HMGB3, SACK1G, CHML, MKI67, SPAG5, B3GALNT2, MCFD2, NLN, CDC20, SLC6A15, NT5E,
POLA1, CALR, DCAF13, EIF4E, POP1, NUDT11, LAMA1, DIAPH3, TBC1D19, WDR54, ELOVL4, NAV2, ZC3HAV1L, NUP155, GTF3C4, PGBD2, AC243687.1, XRCC2, KPNA2, AGPAT5, TMEM33, LRRC8E, PRC1, CSE1L, POLR3G,
CCNB2, ZWILCH, IGFL2, SGO2, PAQR3, WDR4, FOSL1, SIMC1, NPM1, SENP1, SLC35E4, CPNE7, SKA1, SRPK1, FAM167A, TPBG, MED17, CENPO, FCF1P7, DNAJC10, DOCK10, AGMAT, MLANA, PCDHGB9P, CDCA8,
FN1, SLC7A1, CCBE1, IFNE, INCENP, SLC9A7, BASP1, LPCAT1, PDIA4, CEP170, CTPS1, SRD5A1, TUBA1C, TONSL, SPRED3, RAN, ZNF516, FOXM1, FANCI, IPO7, NIBAN2, ORAI2, CCDC142, NCBP1, MCM2
